Set: Severe Major Depression With Psychotic Features
Species: Homo sapiens
Database: Harmonizome dataset DisGeNET Gene-Disease Associations
Link: https://www.disgenet.org/browser/0/1/0/C0270458
Set type: disease
Association: gene-disease associations curated from genetic association studies
Measurement: genetic association by data aggregation from genome-wide association and other genetic association studies

Genes (11):
RNF123, MAOA, FOS, SLC6A3, MAP6, SLC18A2, TPH1, DBH, DTNBP1, NR3C1, HTR2A
